hypothalamic nucleus
Mus musculus, Alliance of Genome Resources curated wild-type expression

Identifier: EMAPA:35417
Parent terms: is a brain nucleus; part of hypothalamus
Child terms with annotated genes: arcuate nucleus (66); dorsomedial hypothalamic nucleus (55); paraventricular hypothalamic nucleus (80); ventromedial hypothalamic nucleus (63); anterior hypothalamic nucleus (7); premammillary nucleus (2); anteroventral periventricular nucleus (1)
Aspect: anatomical structure

Genes expressed here (52):
- Ar (androgen receptor): (TS28, RT-PCR) PMID:25398007; (TS26, RT-PCR) PMID:25398007
- Avp (arginine vasopressin): (TS28, immunohistochemistry) PMID:33990685; (TS27, immunohistochemistry) PMID:33990685
- Btbd17 (BTB domain containing 17): (TS28, RNA in situ) PMID:15226823
- Cbln1 (cerebellin 1 precursor protein): (TS28, RNA in situ) PMID:16930405
- Cbln2 (cerebellin 2 precursor protein): (TS28, RNA in situ) PMID:16930405
- Cdh12 (cadherin 12): (TS28, RNA in situ) PMID:20723620
- Cdh22 (cadherin 22): (TS28, RNA in situ) PMID:20723620
- Clca3a1 (chloride channel accessory 3A1): (TS28, RNA in situ) PMID:19210762
- Clca3b (chloride channel accessory 3B): (TS28, RNA in situ) PMID:19210762
- Cnr1 (cannabinoid receptor 1): (TS28, RNA in situ) PMID:20537985
- Cul5 (cullin 5): (TS27, knock-in reporter) PMID:30269386; (TS24, knock-in reporter) PMID:30269386; 1 more
- Cyp19a1 (cytochrome P450, family 19, subfamily a, polypeptide 1): (TS26, RT-PCR) PMID:25398007; (TS28, RT-PCR) PMID:25398007
- Dmrtb1 (DMRT-like family B with proline-rich C-terminal, 1): (TS26, RNA in situ) PMID:41630050
- Epha5 (Eph receptor A5): (TS28, RNA in situ) PMID:19326470; (TS28, knock-in reporter) PMID:19326470
- Esr1 (estrogen receptor 1 (alpha)): (TS28, RT-PCR) PMID:25398007; (TS26, RT-PCR) PMID:25398007
- Esr2 (estrogen receptor 2 (beta)): (TS28, RT-PCR) PMID:25398007; (TS26, RT-PCR) PMID:25398007
- Fam3c (FAM3 metabolism regulating signaling molecule C): (TS28, immunohistochemistry) PMID:27256505
- Foxb2 (forkhead box B2): (TS27, RNA in situ) PMID:8861101
- Gpr155 (G protein-coupled receptor 155): (TS28, RNA in situ) PMID:20537985
- Gtf2ird1 (general transcription factor II I repeat domain-containing 1): (TS28, knock-in reporter) PMID:17239664
- Hip1r (huntingtin interacting protein 1 related): (TS28, RNA in situ) PMID:24712472
- Jph3 (junctophilin 3): (TS28, RNA in situ) PMID:14559359
- Jph4 (junctophilin 4): (TS28, RNA in situ) PMID:14559359
- Lepr (leptin receptor): (TS24, RNA in situ) PMID:10854577; (TS27, RNA in situ) PMID:10854577; 1 more
- Lingo1 (leucine rich repeat and Ig domain containing 1): (TS24, immunohistochemistry) PMID:18186492; (TS27, immunohistochemistry) PMID:18186492
- Mef2a (myocyte enhancer factor 2A): (TS28, immunohistochemistry) PMID:9013788
- Nkx1-2 (NK1 homeobox 2): (TS28, RNA in situ) PMID:10681422
- Npas1 (neuronal PAS domain protein 1): (TS28, RNA in situ) PMID:9012850
- Nr0b1 (nuclear receptor subfamily 0, group B, member 1): (TS26, RNA in situ) PMID:9121493
- Nr5a1 (nuclear receptor subfamily 5, group A, member 1): (TS24, immunohistochemistry) PMID:32792525; (TS26, RNA in situ) PMID:9121493
- Nrg3 (neuregulin 3): (TS28, RNA in situ) PMID:9275162
- Omg (oligodendrocyte myelin glycoprotein): (TS27, immunohistochemistry) PMID:19892785
- Oxt (oxytocin): (TS27, immunohistochemistry) PMID:33990685; (TS27, immunohistochemistry) PMID:20876615; 1 more
- Plagl1 (pleiomorphic adenoma gene-like 1): (TS28, RNA in situ) PMID:11578877
- Prkaca (protein kinase, cAMP dependent, catalytic, alpha): (TS28, RNA in situ) PMID:2619996
- Prkacb (protein kinase, cAMP dependent, catalytic, beta): (TS28, RNA in situ) PMID:2619996
- Prkar1a (protein kinase, cAMP dependent regulatory, type I, alpha): (TS28, RNA in situ) PMID:2619996
- Prrx1 (paired related homeobox 1): (TS27, RNA in situ) PMID:7577675
- Ptprd (protein tyrosine phosphatase receptor type D): (TS27, RNA in situ) PMID:27026654
- Rbfox3 (RNA binding protein, fox-1 homolog (C. elegans) 3): (TS28, immunohistochemistry) PMID:28766996
- Reln (reelin): (TS27, RNA in situ) PMID:9182958; (TS28, RNA in situ) PMID:9182958
- Rxfp3 (relaxin family peptide receptor 3): (TS28, RNA in situ) PMID:15351514
- Sema4f (sema domain, immunoglobulin domain (Ig), TM domain, and short cytoplasmic domain): (TS27, RNA in situ) PMID:21945643; (TS26, RNA in situ) PMID:21945643; 1 more
- Set (SET nuclear proto-oncogene): (TS28, RNA in situ) PMID:10847589
- Sox11 (SRY (sex determining region Y)-box 11): (TS24, RNA in situ) PMID:9632656
- Tmeff1 (transmembrane protein with EGF-like and two follistatin-like domains 1): (TS28, RNA in situ) PMID:11025219
- Tnk2 (tyrosine kinase, non-receptor, 2): (TS27, RNA in situ) PMID:16750431
- Tspan5 (tetraspanin 5): (TS28, RNA in situ) PMID:11472858; (TS27, RNA in situ) PMID:11472858
- Tub (TUB bipartite transcription factor): (TS28, RNA in situ) PMID:9700199
- Txnl1 (thioredoxin-like 1): (TS28, RNA in situ) PMID:16438969
- Usp25 (ubiquitin specific peptidase 25): (TS24, RNA in situ) PMID:10644437
- Wdr11 (WD repeat domain 11): (TS28, RNA in situ) PMID:20887964

Further genes annotated to more specific terms (140):
- Hrk (harakiri, BCL2 interacting protein (contains only BH3 domain))
- Adora2b (adenosine A2b receptor)
- Kirrel3 (kirre like nephrin family adhesion molecule 3)
- Atp9b (ATPase, class II, type 9B)
- Amhr2 (anti-Mullerian hormone type 2 receptor)
- Prdm12 (PR domain containing 12)
- Sst (somatostatin)
- Slc17a7 (solute carrier family 17 (sodium-dependent inorganic phosphate cotransporter), member 7)
- Crhr2 (corticotropin releasing hormone receptor 2)
- Trerf1 (transcriptional regulating factor 1)
- Nos1 (nitric oxide synthase 1, neuronal)
- Htr1a (5-hydroxytryptamine (serotonin) receptor 1A)
- Scg5 (secretogranin V)
- Cadps2 (Ca2+-dependent activator protein for secretion 2)
- Gfap (glial fibrillary acidic protein)
- Npy1r (neuropeptide Y receptor Y1)
- Trh (thyrotropin releasing hormone)
- Sv2a (synaptic vesicle glycoprotein 2a)
- Sim1 (single-minded family bHLH transcription factor 1)
- Gad2 (glutamic acid decarboxylase 2)
- Ahi1 (Abelson helper integration site 1)
- Olfm1 (olfactomedin 1)
- Dagla (diacylglycerol lipase, alpha)
- Npvf (neuropeptide VF precursor)
- Flt3 (FMS-like tyrosine kinase 3)
- Gpr151 (G protein-coupled receptor 151)
- Slc17a6 (solute carrier family 17 (sodium-dependent inorganic phosphate cotransporter), member 6)
- Fto (FTO alpha-ketoglutarate dependent dioxygenase)
- Pgr (progesterone receptor)
- Tbx3 (T-box 3)
- Th (tyrosine hydroxylase)
- Agrp (agouti related neuropeptide)
- Pomc (pro-opiomelanocortin-alpha)
- Oxtr (oxytocin receptor)
- Pou3f1 (POU domain, class 3, transcription factor 1)
- Abtb2 (ankyrin repeat and BTB domain containing 2)
- Slc32a1 (solute carrier family 32 (GABA vesicular transporter), member 1)
- Bmp4 (bone morphogenetic protein 4)
- Npy2r (neuropeptide Y receptor Y2)
- Lmo4 (LIM domain only 4)
- Peg3 (paternally expressed 3)
- Mirlet7d (microRNA let7d)
- Kcnip4 (Kv channel interacting protein 4)
- Wfs1 (wolframin ER transmembrane glycoprotein)
- Mc3r (melanocortin 3 receptor)
- Bst1 (bone marrow stromal cell antigen 1)
- Cckar (cholecystokinin A receptor)
- Map2k4 (mitogen-activated protein kinase kinase 4)
- Lhx8 (LIM homeobox protein 8)
- Slc17a5 (solute carrier family 17 (anion/sugar transporter), member 5)
- Barhl2 (BarH like homeobox 2)
- Htr1b (5-hydroxytryptamine (serotonin) receptor 1B)
- Slc29a4 (solute carrier family 29 (nucleoside transporters), member 4)
- Otp (orthopedia homeobox)
- Calcr (calcitonin receptor)
- Cited1 (Cbp/p300-interacting transactivator with Glu/Asp-rich carboxy-terminal domain 1)
- Ndn (necdin, MAGE family member)
- Atrnl1 (attractin like 1)
- Elmo1 (engulfment and cell motility 1)
- Adam11 (a disintegrin and metallopeptidase domain 11)
- C1ql1 (complement component 1, q subcomponent-like 1)
- Pou3f4 (POU domain, class 3, transcription factor 4)
- Mir7-1 (microRNA 7-1)
- Nxph4 (neurexophilin 4)
- Htr1f (5-hydroxytryptamine (serotonin) receptor 1F)
- Bsx (brain specific homeobox)
- Fos (Fos proto-oncogene, AP-1 transcription factor subunit)
- Sorcs3 (sortilin-related VPS10 domain containing receptor 3)
- Kcnip3 (Kv channel interacting protein 3, calsenilin)
- Ankfn1 (ankyrin-repeat and fibronectin type III domain containing 1)
- Htr1d (5-hydroxytryptamine (serotonin) receptor 1D)
- Pou3f2 (POU domain, class 3, transcription factor 2)
- Sim2 (single-minded family bHLH transcription factor 2)
- Tafa1 (TAFA chemokine like family member 1)
- Rpgrip1l (Rpgrip1-like)
- Kcnip2 (Kv channel-interacting protein 2)
- Gabre (gamma-aminobutyric acid (GABA) A receptor, subunit epsilon)
- Gzmk (granzyme K)
- Gad1 (glutamate decarboxylase 1)
- Mir7-2 (microRNA 7-2)
- Elmo2 (engulfment and cell motility 2)
- Fam237a (family with sequence similarity 237, member A)
- Med1 (mediator complex subunit 1)
- Rorb (RAR-related orphan receptor beta)
- Sox3 (SRY (sex determining region Y)-box 3)
- Nexmif (neurite extension and migration factor)
- Six6 (sine oculis-related homeobox 6)
- Podxl (podocalyxin-like)
- H13 (histocompatibility 13)
- Crh (corticotropin releasing hormone)
- Nwd1 (NACHT and WD repeat domain containing 1)
- Cntn6 (contactin 6)
- Runx1t1 (RUNX1 translocation partner 1)
- Hap1 (huntingtin-associated protein 1)
- Gpr50 (G-protein-coupled receptor 50)
- Herc2 (HECT and RLD domain containing E3 ubiquitin protein ligase 2)
- Cntn5 (contactin 5)
- Prkar1b (protein kinase, cAMP dependent regulatory, type I beta)
- Tspyl2 (TSPY-like 2)
- Adcy1 (adenylate cyclase 1)
- Bsg (basigin)
- Pdyn (prodynorphin)
- Mgll (monoglyceride lipase)
- Lhx6 (LIM homeobox protein 6)
- Camk1g (calcium/calmodulin-dependent protein kinase I gamma)
- Usp8 (ubiquitin specific peptidase 8)
- Lsamp (limbic system-associated membrane protein)
- Mc4r (melanocortin 4 receptor)
- Prmt8 (protein arginine N-methyltransferase 8)
- Gal (galanin and GMAP prepropeptide)
- Npy (neuropeptide Y)
- Rtn4 (reticulon 4)
- Mir7b (microRNA 7b)
- Manf (mesencephalic astrocyte-derived neurotrophic factor)
- Rcan2 (regulator of calcineurin 2)
- Nrip1 (nuclear receptor interacting protein 1)
- Cthrc1 (collagen triple helix repeat containing 1)
- Prox1 (prospero homeobox 1)
- Ghrh (growth hormone releasing hormone)
- Camk2a (calcium/calmodulin-dependent protein kinase II alpha)
- Npy5r (neuropeptide Y receptor Y5)
- Mir335 (microRNA 335)
- Cygb (cytoglobin)
- H1f10 (H1.10 linker histone)
- Irs4 (insulin receptor substrate 4)
- Gprin1 (G protein-regulated inducer of neurite outgrowth 1)
- Bmp7 (bone morphogenetic protein 7)
- Cartpt (CART prepropeptide)
- Kcnip1 (Kv channel-interacting protein 1)
- Daglb (diacylglycerol lipase, beta)
- Pou3f3 (POU domain, class 3, transcription factor 3)
- Kiss1 (KiSS-1 metastasis-suppressor)
- Elmo3 (engulfment and cell motility 3)
- Fgf15 (fibroblast growth factor 15)
- Cbln4 (cerebellin 4 precursor protein)
- C1ql3 (C1q-like 3)
- Trim25 (tripartite motif-containing 25)
- Gpr26 (G protein-coupled receptor 26)
- Hspb8 (heat shock protein family B (small) member 8)
- Efna5 (ephrin A5)
